Organism: Drosophila melanogaster
Source: FlyEnrichr library GO Biological Process GeneRIF Predicted zscore
Set type: genes predicted for the term from their co-expression with genes already linked to it

Genes (16):
- Cul4 (Cullin 4)
- Klp61F (Kinesin-like protein at 61F)
- Brf (Brf RNA polymerase III subunit)
- drk (downstream of receptor kinase)
- pds5 (precocious dissociation of sisters 5)
- vimar (visceral mesodermal armadillo-repeats)
- emb (embargoed)
- aop (anterior open)
- Vang (Van Gogh)
- Ge-1 (Ge-1)
- kuz (kuzbanian)
- Spc105R (Spc105-related)
- SMC1 (Structural maintenance of chromosomes 1)
- pav (pavarotti)
- Iswi (Imitation SWI)
- CycY (Cyclin Y)

Gene set: adult fat body development (GO:0007505)
